# DICLOXACILLIN

Organism: Homo sapiens
Source: Probes & Drugs

Targets (8):
- ABCB11 (ATP binding cassette subfamily B member 11): biochemical pActivity 4.35; cellular pActivity 4.2
- AMPC: biochemical pActivity 4.05
- PBP1B: inhibitor
- PBP2A: inhibitor
- PBP3: inhibitor
- PBPA: inhibitor
- PENA: inhibitor
- SLC22A8 (solute carrier family 22 member 8): cellular pActivity 4.78
